SOX5 (SRY-box transcription factor 5) (part 2 of 2)
Homo sapiens, TFLink, small- and large-scale evidence

Targets, continued:
MTHFD1, MTHFD1L, MTHFD2, MTHFD2L, MTHFR, MTHFS, MTIF2, MTMR12, MTMR2, MTMR4, MTMR9, MTNAP1, MTRF1L, MTSS1, MTSS2, MTTP, MTUS1, MUL1, MUS81, MUSTN1, MVB12A, MVB12B, MVK, MX1, MXD4,
MXI1, MXRA7, MXRA8, MYADM, MYBPC1, MYD88, MYDGF, MYEOV, MYH7, MYH7B, MYL12A, MYL6, MYL6B, MYLIP, MYLK, MYO10, MYO15A, MYO18A, MYO19, MYO1B, MYO1E, MYO9A, MYO9B, MYOM1, MYOM2,
MYOM3, MYORG, MYRFL, MZB1, MZT2A, MZT2B, N4BP1, N4BP2L1, NAA15, NAA16, NAA20, NAA35, NAA80, NAB1, NABP2, NACA, NAGLU, NAGPA, NAMPT, NANOGP8, NANOS2, NANP, NANS, NAPA, NAPG,
NAT10, NAT14, NAT8, NAT9, NATD1, NBAS, NBPF11, NCAM1, NCAPH2, NCBP2, NCBP2AS2, NCBP2L, NCBP3, NCEH1, NCKAP1, NCOA2, NCOA3, NCOA4, NCOA7, NCOR1, NCR3LG1, NCSTN, NDE1, NDEL1, NDRG1,
NDRG2, NDST1, NDST2, NDUFA12, NDUFA13, NDUFA6, NDUFA7, NDUFAF3, NDUFAF5, NDUFAF6, NDUFAF7, NDUFB3, NDUFB5, NDUFC1, NDUFC2, NDUFC2-KCTD14, NDUFS1, NDUFS2, NDUFS4, NDUFV2, NDUFV3, NECAP1, NECAP2, NECTIN1, NECTIN2,
NEDD1, NEDD4, NEDD4L, NEDD9, NEIL2, NEK11, NEK2, NEK3, NEK4, NEK5, NEK6, NEK7, NEK9, NELFCD, NELFE, NEMF, NES, NET1, NETO2, NEU1, NEU4, NEURL2, NEURL4, NEUROD4, NF1,
NFAT5, NFATC3, NFATC4, NFE2, NFE2L1, NFE2L2, NFIA, NFIC, NFKBIA, NFKBIL1, NFKBIZ, NFS1, NFX1, NFYA, NGEF, NGLY1, NGRN, NHERF2, NHLRC1, NHP2, NHSL1, NIBAN1, NIBAN2, NID1, NIF3L1,
NINJ1, NIPA2, NIPAL1, NIPAL3, NIPBL, NIPSNAP2, NISCH, NIT2, NKAIN1, NKAIN4, NKAP, NKD1, NKIRAS1, NKIRAS2, NKPD1, NKTR, NLE1, NLGN2, NLN, NLRC4, NLRC5, NLRP12, NMD3, NME1, NME2,
NME4, NME6, NMRAL1, NMT1, NMUR1, NNMT, NOC2L, NOC3L, NOC4L, NOD2, NODAL, NOL10, NOL11, NOL3, NOL4, NOL4L, NOL9, NOMO3, NONO, NOP10, NOP56, NOP58, NOS3, NOSIP, NOSTRIN,
NOXA1, NPC2, NPDC1, NPHS1, NPIPB2, NPM1, NPPB, NPTN, NPTXR, NQO2, NR0B2, NR1D1, NR1D2, NR1H3, NR1H4, NR1I3, NR2C1, NR2C2, NR2F1, NR2F6, NR3C1, NR4A1, NR6A1, NRARP, NRAS,
NRBF2, NRDC, NRDE2, NREP, NRIP1, NRIP3, NRN1L, NRP1, NRSN2, NRXN2, NSA2, NSD2, NSFL1C, NSG2, NSL1, NSMCE1, NSMCE2, NSMCE3, NSMF, NSRP1, NSUN5, NSUN6, NT5C, NT5DC4, NT5M,
NTNG1, NUB1, NUCB1, NUCKS1, NUCLEOLIN, NUDC, NUDT13, NUDT19, NUDT7, NUDT8, NUF2, NUFIP1, NUFIP2, NUMA1, NUP107, NUP133, NUP153, NUP160, NUP188, NUP37, NUP42, NUP43, NUP50, NUP62, NUP93,
NUPR1, NUS1, NUTF2, NUTM1, NXF1, NXN, NXPH1, NYAP1, OARD1, OAS1, OAZ1, OAZ2, OBI1, OBSCN-AS1, ODAD4, ODAM, ODC1, OGA, OGDHL, OGFOD2, OGT, OLAH, OLFM1, OLFM2, OLFML3,
OMA1, OMG, ONECUT1, ONECUT2, OPA1, OPA3, OPLAH, OPRM1, OR2F1, ORAI1, ORC3, ORC4, ORC5, ORC6, ORM1, ORMDL3, OSBP2, OSBPL10, OSBPL6, OSBPL7, OSBPL8, OSBPL9, OSCP1, OSER1, OSGEPL1,
OSGIN1, OSMR, OTOP2, OTUD1, OTUD3, OTUD4, OTUD7B, OVCA2, OVGP1, OXR1, OXSM, P2RX4, P2RX6, P2RX7, P2RY8, P3H2, P4HA1, P4HA2, PA2G4, PAAT, PACC1, PACSIN2, PAFAH1B1, PAFAH1B2, PAFAH1B3,
PAFAH2, PAH, PAIP2, PAK1IP1, PAK2, PALD1, PALM, PALM2AKAP2, PALM3, PAM16, PANK1, PANK3, PANX1, PAPSS1, PAQR4, PAQR6, PAQR8, PAQR9, PARD3, PARD6B, PARG, PARL, PARN, PARP1, PARP10,
PARP12, PARP16, PARP2, PARP3, PARP4, PARPBP, PASK, PATL1, PATZ1, PAX8, PAXBP1, PBDC1, PBK, PBRM1, PBX2, PBX3, PC, PCBP1, PCBP2, PCCA, PCCB, PCDH1, PCDH9, PCDHB13, PCDHB2,
PCDHB7, PCDHB9, PCDHGB4, PCGF2, PCGF5, PCID2, PCIF1, PCK1, PCLAF, PCM1, PCMT1, PCMTD1, PCNA, PCNX1, PCNX3, PCSK1, PCSK4, PCSK5, PCSK9, PCYT1B, PDCD11, PDCD6, PDCL, PDE11A, PDE12,
PDE2A, PDE4A, PDE4C, PDE4D, PDE5A, PDE6D, PDE8A, PDE9A, PDF, PDGFB, PDGFRB, PDHA1, PDHB, PDIA3, PDIA4, PDIA6, PDK2, PDK3, PDK4, PDLIM1, PDLIM2, PDLIM5, PDP1, PDPR, PDRG1,
PDS5A, PDSS1, PDXDC1, PDXK, PDZD7, PDZK1, PDZK1IP1, PEAK3, PEBP1, PEDS1, PEDS1-UBE2V1, PELI1, PEMT, PER1, PER2, PERP, PES1, PEX10, PEX14, PEX19, PEX2, PEX5, PEX5L, PEX6, PFAS,
PFDN1, PFDN5, PFKFB3, PFKFB4, PFN1, PFN2, PGAM1, PGAP4, PGBD4, PGBD5, PGC, PGCKA1, PGF, PGM3, PGP, PGRMC1, PGRMC2, PGS1, PHACTR2, PHACTR4, PHB1, PHB2, PHF10, PHF12, PHF20,
PHF21A, PHF23, PHF3, PHF7, PHF8, PHGDH, PHKB, PHKG1, PHKG2, PHLDA1, PHLDA3, PHLDB1, PHLDB2, PHOSPHO1, PHOSPHO2, PHRF1, PHTF1, PHYH, PHYHIP, PHYHIPL, PHYKPL, PIAS2, PIAS4, PICALM, PIDD1,
PIERCE1, PIERCE2, PIEZO2, PIF1, PIGF, PIGG, PIGK, PIGL, PIGN, PIGP, PIGQ, PIGT, PIGU, PIGV, PIGW, PIH1D1, PIK3C2B, PIK3CA, PIK3IP1, PIK3R1, PIK3R3, PIK3R4, PIKFYVE, PIM1, PIM3,
PIN4, PINK1, PINX1, PIP4K2B, PIP4P1, PIP4P2, PIP5KL1, PIPOX, PITPNC1, PITRM1, PITX3, PIWIL2, PJA2, PJVK, PKD1L2, PKD1L3, PKD2, PKLR, PKM, PKMYT1, PKP4, PLA2G6, PLAAT5, PLAC8, PLAT,
PLCB1, PLCD3, PLCG1, PLCG2, PLCH1, PLCXD1, PLCXD2, PLD1, PLD3, PLEC, PLEKHA1, PLEKHA3, PLEKHA8, PLEKHB1, PLEKHB2, PLEKHF2, PLEKHG2, PLEKHG3, PLEKHG5, PLEKHH1, PLEKHJ1, PLEKHM1, PLEKHM3, PLIN2, PLK1,
PLK2, PLK3, PLOD2, PLOD3, PLPP6, PLPPR1, PLS1, PLS3, PLSCR1, PLSCR4, PLXDC1, PLXNB1, PLXND1, PMEL, PMFBP1, PMM1, PMM2, PMPCA, PMPCB, PMS2, PNISR, PNLIPRP2, PNPLA2, PNPLA6, PNPLA7,
PNPLA8, PNPT1, PNRC1, PNRC2, POC1A, POC1B, POC5, PODXL2, POFUT2, POFUT3, POGK, POGLUT1, POLA2, POLD1, POLDIP2, POLDIP3, POLE, POLE3, POLE4, POLG, POLK, POLM, POLN, POLQ, POLR1C,
POLR1D, POLR1F, POLR1H, POLR2A, POLR2B, POLR2C, POLR2I, POLR2J, POLR2M, POLR3D, POLR3E, POLR3G, POLR3H, POM121, POM121C, POMGNT2, POMP, PON1, PON2, POP1, POP7, POR, POT1, POTEF, POU2AF1,
POU6F1, PPA1, PPARA, PPARD, PPARGC1A, PPCDC, PPFIA3, PPFIBP2, PPHLN1, PPIC, PPID, PPIL3, PPIL4, PPIP5K2, PPL, PPM1A, PPM1G, PPM1H, PPM1M, PPM1N, PPP1CB, PPP1R15A, PPP1R15B, PPP1R16B, PPP1R18,
PPP1R21, PPP1R35, PPP1R37, PPP1R3B, PPP1R3C, PPP1R3E, PPP1R7, PPP1R8, PPP2CB, PPP2R1A, PPP2R1B, PPP2R5C, PPP3CC, PPP3R1, PPP4R2, PPP4R3A, PPP4R3B, PPP4R4, PPP5C, PPP6C, PPP6R1, PPP6R2, PPP6R3, PPRC1, PPT1,
PPT2, PRAG1, PRAME, PRAP1, PRCP, PRDM10, PRDM4, PRDX1, PRDX3, PRELID2, PREX1, PRICKLE3, PRICKLE4, PRIM2, PRKAA1, PRKAB2, PRKACA, PRKCE, PRKCG, PRKCH, PRKCSH, PRKCZ, PRKD2, PRKD3, PRKDC,
PRKRA, PRLHR, PRLR, PRM3, PRMT1, PRMT5, PRMT6, PRMT7, PRND, PRNP, PROCA1, PROCR, PRODH2, PROS1, PROSER2, PROSER3, PROX1, PROZ, PRP4K, PRPF4, PRPF40B, PRPSAP1, PRPSAP2, PRR14, PRR5,
PRR7, PRRC2A, PRRC2B, PRRC2C, PRRG2, PRRT1, PRRT1B, PRSS27, PRSS36, PRTG, PRUNE1, PRXL2A, PSCA, PSD3, PSD4, PSEN1, PSKH1, PSMA1, PSMA6, PSMB1, PSMB4, PSMB7, PSMC1, PSMC2, PSMC4,
PSMD1, PSMD11, PSMD12, PSMD2, PSMD3, PSMD4, PSMD6, PSMD7, PSMD9, PSME3, PSME4, PSMF1, PSMG2, PSMG3, PSMG4, PSORS1C1, PSPH, PSRC1, PSTK, PSTPIP1, PTBP1, PTBP3, PTCD1, PTCH1, PTDSS1,
PTDSS2, PTEN, PTGES3, PTK2, PTK2B, PTK7, PTMA, PTMS, PTP4A2, PTPA, PTPN11, PTPN12, PTPN23, PTPN4, PTPN9, PTPRG, PTPRH, PTPRK, PTPRN, PTPRS, PTPRU, PTRH2, PTTG1, PTTG1IP, PUF60,
PUM1, PUM2, PUM3, PURA, PURB, PUS1, PUS10, PWP1, PWWP2B, PWWP3A, PXK, PXMP2, PXN, PXYLP1, PYCR1, PYGB, PYGO2, PYROXD1, QKI, QPCT, QTGAL, QTRT2, R3HCC1, R3HDM2, RAB10,
RAB11A, RAB11FIP3, RAB14, RAB17, RAB18, RAB21, RAB27A, RAB2A, RAB30, RAB31, RAB32, RAB37, RAB3IL1, RAB43, RAB5A, RAB6A, RAB7A, RABEPK, RABGAP1L, RABGGTA, RABGGTB, RABL2A, RABL2B, RACGAP1, RACK1,
RAD1, RAD17, RAD23A, RAD50, RAD51C, RAD52, RAD54L, RAD9A, RAD9B, RADIL, RAF1, RAI14, RALGAPA1, RALGAPA2, RALGAPB, RALGDS, RALY, RAMP1, RANBP1, RANBP2, RANBP3, RAP1GAP, RAP2B, RAP2C, RAPGEF5,
RAPGEF6, RARA, RARS1, RARS2, RASA1, RASAL2, RASGRF1, RASL10B, RASSF1, RASSF4, RASSF5, RASSF7, RB1CC1, RBBP5, RBBP6, RBCK1, RBFOX2, RBM15B, RBM17, RBM18, RBM22, RBM23, RBM24, RBM28, RBM34,
RBM41, RBM45, RBM47, RBM4B, RBM5, RBMS1, RBMX, RBPJ, RBSN, RBX1, RCAN1, RCAN3, RCBTB2, RCC1L, RCC2, RCHY1, RCL1, RCN1, RCOR3, RDH10, RDH11, RDH12, RECQL, REEP6, REN,
REP15, REPIN1, REPS1, RER1, RERE, RESF1, RESP18, RETREG2, RETSAT, REV1, REXO4, REXO5, RFC1, RFC2, RFC5, RFESD, RFFL, RFK, RFT1, RFX4, RFXANK, RGMB, RGN, RGPD8, RGR,
RGS14, RGS2, RGS20, RGS3, RGS5, RHBDF1, RHEX, RHNO1, RHOB, RHOBTB3, RHOF, RHOG, RHOJ, RHOQ, RHOT1, RHOT2, RHPN2, RIC8A, RIDA, RILP, RIMKLA, RIMOC1, RIN1, RINT1, RIOK1,
RIOX1, RIPK1, RIPK4, RIPOR1, RIPOR2, RLIM, RMC1, RMDN2, RMDN3, RMI1, RMI2, RMND1, RMND5A, RMP64, RNASE11, RNASE4, RNASEH1, RNASEH2B, RNASET2, RND2, RND3, RNF10, RNF103, RNF11, RNF111,
RNF113A, RNF128, RNF13, RNF130, RNF139, RNF141, RNF144B, RNF149, RNF166, RNF168, RNF185, RNF186, RNF187, RNF19A, RNF19B, RNF2, RNF20, RNF213, RNF215, RNF216, RNF220, RNF24, RNF25, RNF38, RNF4,
RNF41, RNF43, RNF44, RNF6, RNF7, RNF8, RNFT2, RNMT, RO60, ROBO3, ROBO4, ROCK2, ROGDI, ROMO1, RORA, RORC, RPEL1, RPF2, RPGR, RPH3A, RPH3AL, RPL10A, RPL12, RPL13, RPL13A,
RPL15, RPL18, RPL22, RPL23, RPL24, RPL27, RPL27A, RPL29, RPL3, RPL31, RPL34, RPL36, RPL37, RPL37A, RPL38, RPL5, RPL6, RPL7, RPL8, RPL9, RPLP2, RPN1, RPP14, RPRD1A, RPRD1B,
RPRM, RPS10, RPS10-NUDT3, RPS12, RPS13, RPS15, RPS15A, RPS16, RPS17, RPS19, RPS2, RPS20, RPS21, RPS24, RPS25, RPS27, RPS28, RPS29, RPS3, RPS3A, RPS6, RPS6KA1, RPS6KA3, RPS6KB1, RPS6KB2,
RPS6KC1, RPS7, RPS8, RPS9, RPTOR, RPUSD2, RPUSD4, RRAGA, RRAS, RRAS2, RRBP1, RREB1, RRM1, RRP1, RRP12, RRP15, RRP1B, RRP7A, RRP8, RRP9, RSBN1, RSBN1L, RSF1, RSL24D1, RSPH14,
RSPH3, RSRP1, RSU1, RTEL1, RTEL1-TNFRSF6B, RTF2, RTKN, RTKN2, RTL10, RTN4, RTTN, RUBCN, RUFY1, RUMY2, RUNDC3A, RUNX1, RUSC1, RUSC2, RUSF1, RUVBL1, RWDD2A, RXFP3, RXFP4, RXRB, RXYLT1,
RYK, S100A13, S100A16, S100A2, S100A4, S100P, S100PBP, SAA4, SAAL1, SAC3D1, SACK1G, SACM1L, SAE1, SAFB2, SALL1, SAMD4A, SAMD4B, SAMM50, SANBR, SAP18, SAP30, SAR1A, SARAF, SARDH, SARM1,
SART1, SASH1, SAT1, SAT2, SAXO1, SAXO4, SBNO2, SCAF1, SCAF11, SCAMP1, SCAMP5, SCAND1, SCAND3, SCAP, SCAPER, SCARA3, SCARB1, SCD, SCFD1, SCG3, SCG5, SCGB2B2, SCGN, SCLY, SCML1,
SCML4, SCN2A, SCN4A, SCN4B, SCNN1A, SCNN1D, SCNN1G, SCO1, SCP2, SCPEP1, SCRIB, SCRN2, SCRT1, SCUBE1, SCUBE2, SDAD1, SDC1, SDC2, SDCBP2, SDCCAG8, SDE2, SDF2, SDF4, SDHAF2, SDHAF3,
SDHC, SDHD, SDK1, SEC13, SEC14L1, SEC14L5, SEC14L6, SEC16A, SEC22C, SEC23A, SEC23IP, SEC24A, SEC24D, SEC31A, SEC61A1, SEC62, SECISBP2L, SECTM1, SEH1L, SELENOH, SELENOM, SELENOP, SEMA3B, SEMA3D, SEMA3G,
SEMA4B, SEMA4C, SEMA4G, SEMA6A, SEMA6C, SEMA7A, SENP3, SENP5, SENP6, SENP8, SEPSECS, SEPTIN10, SEPTIN11, SEPTIN8, SEPTIN9, SERGEF, SERINC4, SERINC5, SERPINA1, SERPINA10, SERPINA11, SERPINA3, SERPINA6, SERPINA7, SERPINB1,
SERPINB6, SERPINB9, SERPINE1, SERPINF1, SERPINF2, SERTAD2, SERTAD3, SESN2, SETD5, SETD6, SETDB1, SETDB2, SETMAR, SEZ6, SEZ6L2, SF1, SF3A2, SF3B1, SF3B2, SF3B6, SFI1, SFPQ, SFT2D3, SFXN3, SFXN5,
SGK1, SGO2, SGPP1, SGTA, SH2B1, SH2D4A, SH2D5, SH2D6, SH3BP2, SH3BP4, SH3D19, SH3GL1, SH3KBP1, SH3PXD2A, SH3TC1, SH3TC2, SH3YL1, SHANK2, SHARPIN, SHBG, SHC2, SHCBP1, SHF, SHFL, SHH,
SHLD2, SHQ1, SIAE, SIAH1, SIDT2, SIGIRR, SIK2, SIL1, SINHCAF, SIPA1L1, SIRAL1, SIRPA, SIRT1, SIRT4, SIRT6, SIX1, SIX2, SIX4, SKA1, SKA3, SKAP1, SKAP2, SKIC2, SKIC8, SKIDA1,
SKP1, SKP2, SLBP, SLC12A1, SLC12A2, SLC13A3, SLC13A5, SLC16A1, SLC16A13, SLC16A3, SLC16A5, SLC17A1, SLC17A2, SLC17A9, SLC19A1, SLC19A3, SLC1A5, SLC20A2, SLC22A10, SLC22A11, SLC22A23, SLC22A25, SLC22A31, SLC22A7, SLC22A9,
SLC23A1, SLC24A1, SLC25A10, SLC25A12, SLC25A13, SLC25A15, SLC25A16, SLC25A23, SLC25A25, SLC25A26, SLC25A28, SLC25A3, SLC25A32, SLC25A33, SLC25A36, SLC25A4, SLC25A44, SLC25A45, SLC25A5, SLC25A51, SLC26A1, SLC27A1, SLC27A2, SLC27A5, SLC28A1,
SLC29A3, SLC29A4, SLC2A1, SLC2A10, SLC2A2, SLC2A4, SLC2A4RG, SLC2A8, SLC2A9, SLC30A1, SLC31A1, SLC31A2, SLC33A1, SLC34A1, SLC35A1, SLC35A3, SLC35A5, SLC35B1, SLC35B2, SLC35D1, SLC35D4, SLC35E2A, SLC35E2B, SLC35E3, SLC35F1,
SLC35F5, SLC35F6, SLC36A1, SLC37A2, SLC37A3, SLC38A1, SLC38A11, SLC38A12, SLC38A2, SLC38A4, SLC38A6, SLC38A9, SLC39A1, SLC39A11, SLC39A13, SLC39A14, SLC39A3, SLC39A7, SLC3A2, SLC41A2, SLC41A3, SLC43A1, SLC44A1, SLC44A4, SLC45A4,
SLC46A1, SLC49A4, SLC4A2, SLC4A5, SLC50A1, SLC51B, SLC52A3, SLC5A2, SLC5A9, SLC66A3, SLC67A1, SLC6A12, SLC6A13, SLC6A6, SLC71A1, SLC75A1, SLC7A11, SLC7A2, SLC7A5, SLC7A6, SLC7A6OS, SLC7A7, SLC8B1, SLC9A1, SLC9A5,
SLC9B1, SLCO2A1, SLCO2B1, SLCO4A1, SLCO5A1, SLF2, SLFN12, SLIRP, SLIRP-OT1, SLMAP, SLU7, SLX4IP, SLX9, SMAD3, SMAD5, SMAD6, SMAD7, SMARCC1, SMARCC2, SMARCD2, SMARCE1, SMC3, SMC4, SMC6, SMCO4,
SMDT1, SMG1, SMG5, SMG6, SMG8, SMIM10L2A, SMIM10L2B, SMIM12, SMIM13, SMIM14, SMIM19, SMIM20, SMIM24, SMIM30, SMIM8, SMLR1, SMO, SMOC1, SMOX, SMPD1, SMPD3, SMPD4, SMS, SMTN, SMYD1,
SMYD4, SMYD5, SNAP23, SNAP47, SNAPC1, SNAPC3, SNAPIN, SNORC, SNRNP27, SNRPB, SNRPB2, SNRPC, SNRPD1, SNRPD3, SNRPE, SNRPF, SNRPN, SNTG1, SNU13, SNUPN, SNURF, SNW1, SNX1, SNX10, SNX12,
SNX14, SNX17, SNX18, SNX24, SNX27, SNX29, SNX3, SNX30, SNX31, SNX5, SOBP, SOCS1, SOCS3, SOCS4, SOCS6, SOD2, SOD3, SON, SORBS1, SORBS2, SORBS3, SORD, SORL1, SORT1, SOS1,
SOS2, SOWAHB, SOWAHC, SOWAHD, SOX12, SOX13, SOX5, SOX6, SOX7, SOX9, SP140L, SP5, SP7, SP8, SPA17, SPACA5, SPAG1, SPAG4, SPAG6, SPAG8, SPARC, SPAST, SPATA1, SPATA20, SPATA2L,
SPATA7, SPATS2L, SPC24, SPCS1, SPEN, SPG21, SPHK1, SPHK2, SPIDR, SPIN1, SPIN3, SPIN4, SPIRE2, SPNS1, SPOCD1, SPOCK2, SPON2, SPOP, SPOUT1, SPPL2A, SPPL2B, SPPL3, SPRED2, SPRING, SPRY1,
SPRY2, SPRY4, SPRYD3, SPRYD4, SPRYD7, SPSB2, SPTB, SPTBN1, SPTBN4, SPTLC1, SPTLC2, SQOR, SQSTM1, SRARP, SRBD1, SRC, SRCIN1, SREBF2, SRF, SRFBP1, SRGAP1, SRGAP2C, SRI, SRP14, SRP19,
SRP54, SRPRA, SRRD, SRRM1, SRRM3, SRRM5, SRRT, SRSF1, SRSF10, SRSF11, SRSF3, SRSF4, SRSF5, SRSF7, SRSF9, SSB, SSBP1, SSBP3, SSBP4, SSNA1, SSR1, SSR2, SSRP1, SSTR5, SSU72,
SSUH2, ST13, ST18, ST20, ST3GAL1, ST3GAL2, ST3GAL5, ST3GAL6, ST6GAL1, ST6GALNAC2, ST6GALNAC6, STAB1, STAG1, STAM2, STAR, STARD3, STAT1, STAT3, STAT4, STAT6, STATH, STC2, STEAP2, STEAP3, STEEP1,
STIM1, STK10, STK16, STK25, STK31, STK32C, STK33, STK36, STK38, STK4, STK40, STKLD1, STMN1, STMN3, STN1, STOML1, STOML2, STON2, STPG1, STRADB, STX10, STX16, STX16-NPEPL1, STX17, STX18,
STX2, STX3, STX6, STX8, STXBP1, STXBP3, STXBP5L, STXBP6, STYK1, STYX, STYXL1, SUB1, SUDS3, SUFU, SUGCT, SULT1A2, SULT1C2, SULT2A1, SULT6B1, SUMF1, SUMO1, SUMO2, SUN2, SUN3, SUPT3H,
SUPT4H1, SUPT5H, SURF6, SVIL, SVIP, SVOP, SWAP70, SWI5, SWT1, SYBU, SYCE3, SYCP2, SYMPK, SYN1, SYN3, SYNCRIP, SYNDIG1L, SYNE1, SYNE2, SYNGR2, SYNRG, SYP, SYS1, SYS1-DBNDD2, SYT8,
SZRD1, SZT2, TAB3, TACC1, TACC3, TACO1, TADA1, TAF1, TAF10, TAF11, TAF12, TAF13, TAF15, TAF1B, TAF1D, TAF2, TAF3, TAF4, TAF5L, TAF9, TAFA2, TAFA4, TAFA5, TAGLN2, TAMALIN,
TAMM41, TANGO6, TANK, TAOK1, TAOK2, TAOK3, TAP2, TARS1, TARS2, TARS3, TAS1R1, TAS2R19, TASOR, TASOR2, TATDN2, TATDN3, TBC1D1, TBC1D13, TBC1D15, TBC1D16, TBC1D19, TBC1D20, TBC1D22A, TBC1D22B, TBC1D31,
TBC1D8, TBC1D9, TBCB, TBCC, TBCCD1, TBCD, TBCEL, TBL1X, TBL1XR1, TBL3, TBP, TBPL1, TBX10, TBX15, TBX3, TBX6, TCAF1, TCAIM, TCEA1, TCEA2, TCF12, TCF19, TCF23, TCF25, TCF3,
TCF7, TCF7L2, TCFL5, TCHP, TCIRG1, TCP1, TCP11L2, TDG, TDP2, TDRD7, TDRKH, TEAD1, TEAD2, TEAD3, TEAD4, TECPR2, TECR, TEDC1, TEFM, TEN1, TENT5B, TERF2IP, TET1, TEX10, TEX12,
TEX14, TEX2, TEX22, TEX261, TEX30, TF, TFB1M, TFB2M, TFDP1, TFDP2, TFE3, TFEB, TFF1, TFF3, TFIP11, TFPI, TFR2, TFRC, TGDS, TGFB1, TGFBI, TGFBR2, TGFBR3, TGIF1, TGIF2,
TGM2, TGM4, TGM5, TGOLN2, THADA, THAP12, THAP2, THAP4, THAP6, THAP7, THAP8, THEM4, THOC2, THOC5, THRA, THSD7A, THUMPD1, TIGAR, TIGD1, TIGD2, TIGD5, TIGD6, TIGIT, TIMM10, TIMM10B,
TIMM13, TIMM17A, TIMM22, TIMM23, TIMM23B, TIMM29, TIMP2, TIMP3, TINAGL1, TIPARP, TIPE1, TIPIN, TIPRL, TJAP1, TJP1, TJP2, TJP3, TK1, TK2, TKFC, TLCD3B, TLCD5, TLDC2, TLE1, TLE3,
TLE4, TLE6, TLK2, TLL2, TM2D3, TM4SF1, TM4SF18, TM4SF5, TM7SF2, TM7SF3, TM9SF2, TM9SF3, TMA16, TMBIM1, TMBIM6, TMC6, TMC7, TMCC1, TMCC2, TMCC3, TMCO2, TMCO6, TMED10, TMED2, TMED4,
TMED5, TMEFF1, TMEM101, TMEM106C, TMEM114, TMEM115, TMEM116, TMEM121, TMEM123, TMEM126A, TMEM127, TMEM129, TMEM131L, TMEM132A, TMEM134, TMEM135, TMEM139, TMEM140, TMEM144, TMEM147, TMEM14A, TMEM150B, TMEM161B, TMEM167B, TMEM170A,
TMEM170B, TMEM179, TMEM179B, TMEM18, TMEM181, TMEM184A, TMEM184C, TMEM186, TMEM191C, TMEM198, TMEM212, TMEM214, TMEM216, TMEM217, TMEM220, TMEM222, TMEM230, TMEM234, TMEM242, TMEM245, TMEM248, TMEM250, TMEM255A, TMEM256, TMEM256-PLSCR3,
TMEM259, TMEM263, TMEM266, TMEM267, TMEM268, TMEM37, TMEM39A, TMEM39B, TMEM41A, TMEM44, TMEM45A, TMEM50A, TMEM51, TMEM59L, TMEM63B, TMEM72, TMEM79, TMEM82, TMEM86B, TMEM87B, TMEM8B, TMEM9, TMEM91, TMEM98, TMOD3,
TMPPE, TMPRSS3, TMPRSS4, TMPRSS5, TMPRSS6, TMPRSS7, TMPRSS9, TMSB10, TMT1B, TMTC1, TMTC2, TMUB2, TMX3, TNFAIP1, TNFAIP2, TNFAIP3, TNFRSF10B, TNFRSF10C, TNFRSF10D, TNFRSF14, TNFRSF1A, TNFRSF21, TNFSF13, TNFSF4, TNIP1,
TNIP2, TNK2, TNNC1, TNPO1, TNPO2, TNRC18, TNRC6B, TNRC6C, TNS1, TNS2, TNS3, TOB1, TOB2, TOGARAM1, TOLLIP, TOM1, TOM1L2, TOMM20, TOMM20L, TOMM22, TOMM34, TOMM40, TOMM5, TOMM6, TOMM7,
TONSL, TOP1MT, TOP3B, TOR1A, TOR1AIP1, TOR4A, TP53, TP53I11, TP53I3, TP53RK, TPD52L2, TPH2, TPK1, TPM1, TPM3, TPM4, TPP2, TPRA1, TPRG1L, TPRKB, TPST2, TPT1, TRA2A, TRA2B, TRABD2A,
TRADD, TRAF2, TRAF3IP3, TRAF7, TRAIP, TRAK1, TRAK2, TRAM1, TRAP1, TRAPPC10, TRAPPC12, TRAPPC3, TRAPPC4, TRAPPC5, TRAPPC6B, TRAPPC8, TRAPPC9, TREH, TRIAP1, TRIB1, TRIB3, TRIM13, TRIM16, TRIM24, TRIM25,
TRIM26, TRIM28, TRIM29, TRIM33, TRIM35, TRIM36, TRIM37, TRIM44, TRIM46, TRIM47, TRIM50, TRIM65, TRIM67, TRIM69, TRIM74, TRIM9, TRIP4, TRIQK, TRIR, TRMT1, TRMT10C, TRMT1L, TRMT2A, TRMT44, TRMT5,
TRMT6, TRMT61B, TRMU, TRNAU1AP, TRNP1, TRPC4AP, TRPC7, TRPM8, TRPV2, TRPV3, TRUB1, TSC22D3, TSC22D4, TSEN15, TSEN54, TSFM, TSGA10, TSHR, TSKU, TSLIG3B, TSNAX, TSNAX-DISC1, TSPAN12, TSPAN13, TSPAN19,
TSPAN3, TSPAN5, TSPAN8, TSPYL4, TSR3, TSSC4, TSSK6, TSTD3P, TTC1, TTC14, TTC19, TTC21B, TTC23L, TTC27, TTC3, TTC31, TTC38, TTC39A, TTC39C, TTC4, TTC6, TTC7A, TTI2, TTK, TTL,
TTLL1, TTLL11, TTLL12, TTLL4, TTLL6, TTPAL, TTR, TTYH1, TUBA1B, TUBA1C, TUBB, TUBB2A, TUBB2B, TUBB3, TUBE1, TUBGCP3, TUBGCP5, TUBGCP6, TUFT1, TULP3, TUT4, TUT7, TVP23A, TVP23B, TVP23C,
TXNDC11, TXNDC15, TXNDC16, TXNDC5, TXNDC9, TXNIP, TXNRD1, TXNRD2, TXNRD3, TYRO3, TYSND1, TYW1B, TYW3, U2SURP, UACA, UAP1, UBA1, UBA2, UBA3, UBA5, UBA52, UBA7, UBALD1, UBAP2, UBAP2L,
UBASH3B, UBB, UBC, UBE2A, UBE2D1, UBE2D3, UBE2E1, UBE2E3, UBE2F, UBE2F-SCLY, UBE2G1, UBE2I, UBE2J1, UBE2J2, UBE2L3, UBE2Q1, UBE2S, UBE2V2, UBE2W, UBE2Z, UBE3D, UBE4A, UBFD1, UBL5, UBL7,
UBN2, UBP1, UBQLN4, UBR2, UBR4, UBR5, UBR7, UBTF, UBXN1, UBXN10, UBXN2A, UBXN2B, UBXN4, UBXN6, UCHL3, UCHL5, UCK1, UCKL1, UCN2, UEVLD, UFC1, UGDH, UGGT1, UGGT2, UGP2,
UGT2A3, UGT2B10, UGT2B4, UGT2B7, ULK1, ULK4, UMPS, UNC119, UNC13A, UNC50, UNC79, UNC80, UNC93A, UNKL, UPF3A, UPP1, UPP2, UQCC1, UQCC3, UQCC4, UQCC6, UQCRC1, UQCRQ, URB2, URI1,
UROD, UROS, USB1, USE1, USF2, USH1G, USHBP1, USP10, USP12, USP13, USP15, USP19, USP2, USP24, USP28, USP3, USP30, USP32, USP33, USP34, USP36, USP37, USP4, USP40, USP43,
USP45, USP54, USP7, USP9Y, USPL1, UTP11, UTP23, UTP25, UTP3, UTRN, UTS2B, UVSSA, VAMP2, VAMP8, VANGL2, VARS1, VAV3, VAX2, VCAN, VCF1, VCF2, VCPKMT, VEGFA, VEGFD, VEPH1,
VGF, VGLL4, VHL, VILL, VIP, VIRMA, VKORC1, VMA12, VMP1, VNN3P, VPS13A, VPS13C, VPS13D, VPS18, VPS25, VPS26A, VPS26C, VPS28, VPS29, VPS33A, VPS33B, VPS35, VPS35L, VPS37D, VPS39,
VPS45, VPS51, VPS53, VPS72, VPS9D1, VRK2, VRK3, VRTN, VSIG10, VSNL1, VTA1, VTI1A, VTN, VWA7, VWA8, VWC2L, VWCE, WARS1, WARS2, WASHC2A, WASHC2C, WASHC4, WASHC5, WASL, WBP1,
WBP2, WBP4, WDFY1, WDHD1, WDPCP, WDR11, WDR18, WDR19, WDR20, WDR24, WDR25, WDR26, WDR27, WDR31, WDR33, WDR36, WDR4, WDR43, WDR45B, WDR48, WDR6, WDR62, WDR7, WDR70, WDR73,
WDR74, WDR81, WDR83, WDR83OS, WDR90, WDR91, WEE1, WFDC3, WIPI1, WIZ, WNK4, WNT10A, WNT11, WRAP53, WRNIP1, WSB1, WSB2, WTAP, WTIP, WWOX, WWP2, XKR9, XPC, XPO6, XPO7,
XRCC2, XRCC5, XRN1, XTBD1, XXYLT1, XYLB, YAP1, YARS1, YBEY, YBX2, YBX3, YDJC, YIF1A, YIF1B, YIPF2, YIPF3, YIPF6, YJU2B, YKT6, YLPM1, YME1L1, YPEL1, YPEL2, YPEL3, YPEL5,
YTHDC1, YTHDF1, YWHAE, YWHAG, YWHAQ, ZBED11, ZBED6, ZBED8L, ZBTB1, ZBTB10, ZBTB18, ZBTB20, ZBTB24, ZBTB25, ZBTB26, ZBTB35, ZBTB38, ZBTB4, ZBTB40, ZBTB42, ZBTB45, ZBTB49, ZBTB7C, ZC3H10, ZC3H11A,
ZC3H12A, ZC3H12C, ZC3H12D, ZC3H13, ZC3H4, ZC3H6, ZC3H7A, ZC3H7B, ZC3HC1, ZC4H2, ZCCHC18, ZCCHC2, ZCCHC4, ZCRB1, ZDHHC14, ZDHHC16, ZDHHC18, ZDHHC19, ZDHHC20, ZDHHC21, ZDHHC4, ZDHHC6, ZDHHC8, ZER1, ZFAND1,
ZFAND2B, ZFAND4, ZFAND6, ZFHX2, ZFHX3, ZFP1, ZFP14, ZFP36L1, ZFP37, ZFP62, ZFP91, ZFP91-CNTF, ZFPL1, ZFR, ZFR2, ZFTA, ZFYVE16, ZFYVE26, ZFYVE27, ZFYVE9, ZGPAT, ZHX1, ZHX1-C8orf76, ZHX2, ZIC2,
ZKSCAN1, ZKSCAN4, ZKSCAN8, ZMAT2, ZMAT3, ZMIZ1, ZMPSTE24, ZMYND11, ZMYND8, ZNF10, ZNF101, ZNF106, ZNF114, ZNF117, ZNF12, ZNF142, ZNF148, ZNF16, ZNF18, ZNF182, ZNF184, ZNF189, ZNF197, ZNF20, ZNF202,
ZNF205, ZNF212, ZNF213, ZNF217, ZNF219, ZNF221, ZNF224, ZNF225, ZNF23, ZNF232, ZNF24, ZNF251, ZNF256, ZNF26, ZNF263, ZNF268, ZNF274, ZNF276, ZNF277, ZNF28, ZNF280C, ZNF280D, ZNF282, ZNF284, ZNF286B,
ZNF292, ZNF296, ZNF3, ZNF304, ZNF318, ZNF319, ZNF320, ZNF331, ZNF33B, ZNF34, ZNF350, ZNF354A, ZNF358, ZNF385A, ZNF397, ZNF398, ZNF408, ZNF41, ZNF410, ZNF420, ZNF425, ZNF426, ZNF432, ZNF443, ZNF444,
ZNF445, ZNF451, ZNF460, ZNF461, ZNF468, ZNF473, ZNF484, ZNF486, ZNF490, ZNF491, ZNF496, ZNF500, ZNF501, ZNF503, ZNF524, ZNF532, ZNF543, ZNF544, ZNF550, ZNF554, ZNF563, ZNF564, ZNF572, ZNF576, ZNF581,
ZNF587B, ZNF589, ZNF594, ZNF596, ZNF606, ZNF608, ZNF609, ZNF616, ZNF621, ZNF623, ZNF629, ZNF639, ZNF644, ZNF646, ZNF649, ZNF652, ZNF658, ZNF668, ZNF669, ZNF670, ZNF670-ZNF695, ZNF672, ZNF689, ZNF69, ZNF706,
ZNF707, ZNF709, ZNF71, ZNF710, ZNF721, ZNF737, ZNF74, ZNF740, ZNF746, ZNF747, ZNF76, ZNF761, ZNF765, ZNF766, ZNF773, ZNF775, ZNF776, ZNF778, ZNF782, ZNF786, ZNF789, ZNF790, ZNF799, ZNF800, ZNF81,
ZNF821, ZNF827, ZNF83, ZNF84, ZNF841, ZNF843, ZNF844, ZNF846, ZNF875, ZNF891, ZNFX1, ZNG1C, ZNG1E, ZNG1F, ZNHIT1, ZNHIT3, ZNHIT6, ZNRF1, ZNRF3, ZSCAN12, ZSCAN16, ZSCAN2, ZSCAN23, ZSCAN30, ZSCAN31,
ZSCAN9, ZSWIM1, ZSWIM4, ZSWIM5, ZSWIM6, ZSWIM7, ZXDC, ZYG11B, ZZEF1, ZZZ3
